Guillouet-Gordon syndrome
Drosophila melanogaster, Alliance of Genome Resources disease annotations

A syndrome characterized by intellectual disability, speech delay, and/or motor delay of variable severity associated with variable combinations of craniofacial defects, anomalies of the extremities, and heart defects that has material basis in homozygous or compound heterozygous mutation in the MED16 gene on chromosome 19p13.

Identifier: DOID:0070794
Synonyms: GGNS
Parent terms: is a autosomal recessive disease; is a intellectual disability; is a syndrome; is a Language Development Disorders; is a Motor Disorders
Evidence codes: IEA electronic annotation

Associated genes (1):
- MED16 (Mediator complex subunit 16): implicated via orthology, IEA based on MED16 (Hsa)
